Transcription factor: MIXL1 (Mix paired-like homeobox)
Species: Homo sapiens
Database: ChEA3 tissue library, all tissues
Content: genes co-expressed with the factor in samples of this tissue

Co-expressed genes (300):
AC000367.1, SPATA4, RP3-499B10.3, NOG, RP11-628J14.1, DIS3L, MOGAT3, LPIN3, BTBD7P1, PCDHB1, NEK8, ZNF688, SLC60A2P1, SLC25A45, RP13-93L13.2, RP11-24B13.2, MARCKSL1P2, CTD-2521M24.4, SHOX, RP11-217O12.1, TFAP4, LRTM1, RNF168, RP11-154D6.2, PLD5,
APOBEC3D, CCDC13, FAM124A, RP11-229P13.2, PDZD7, APOOL, RP11-93O17.2, CEP43, CNR2, RNF122, MIX23, PRR19, C8orf34, ZBTB8B, TMEM68, PTGR3, MTHFD2P1, RP11-358L22.2, PAN3, Z97634.3, ZNG1C, RP4-765C7.2, SPATA17, RSKR, GPLD1,
RP11-484L7.1, MARVELD2, LIPH, RP11-307A17.2, AMFR, RP11-179A10.2, SAG, CNNM2, STPG1, ZC3H8, USHBP1, SLC3A1, ZNF557, NIFKP4, TSLIG1, RPL23P2, DAAM1, MYADML, C5AR2, ARHGEF26, CTD-2651B20.5, AC006509.7, AFMID, GBP1P1, RP11-153M7.3,
RP11-617J18.1, ACER1, TERB1, PRR23C, CACNA1D, TCF23, ZNF99, NTNG1, MYO3B, BPNT1, ZNF527, LYPD4, ZNF414, MTCYBP18, RP11-288E14.2, TRIM73, SLC36A2, ZBTB8A, RP11-111M22.2, SLC9A4, HTATSF1P1, ZNG1E, CA5A, CER1, RP11-15G8.1,
MYO15A, RP11-286N22.8, RP1-34L19.1, LRRC69, ARID3A, AP4S1, RP11-260N14.1, SCIN, RP11-113I24.1, KIAA1210, CRPPA, MORN3, SENP5, ZNF665, CTD-2299E8.1, XPNPEP3, BMPR1B, GTF2IP13, RP11-32B5.1, CYP3A43, RPS6P20, ZNF320, CMB9-22P13.1, RPS6KA6, MED19,
C2orf92, RPS14P8, SWSAP1, NEUROD2, LRRC36, U2AF1L4, WNT3, LMOD3, VRK3, FAM184B, ZNF26, STRC, B3GNT7, CCNI2, RPLP0P2, RAD52, ZNF835, GDF6, KRT42P, CCDC27, HNRNPA1P40, PGBD4, RBM22P2, CHST5, HNRNPA1P54,
GTF2H5, RP11-804M7.1, HMGN1P14, LRMDA, ALG14, C2orf81, CTD-2311M21.2, GPR82, HINFP, NCR1, CHRNB4, LIN52, CRIPTO3, HNRNPA1L3, RP5-1000K24.2, AL354828.2, NAALADL2, TPRXL, PCDHA9, RBFOX3, SEZ6, ZNF713, ZNF716, MMAB, RGS9,
ACCSL, HCAR1, RPL3P2, KPNA7, PPP5D1P, ZNF70, ZNF570, MCF2L2, SRP19, AC110926.4, KCNG4, RP11-758I14.3, RASGEF1B, TMEM213, OLA1P2, HS3ST1, EFCAB11, EEF1GP1, CPEB1, DMWD, RPL21P135, P2RX5-TAX1BP3, HYKK, PKD1L2, NPFFR1,
TNFSF13B, OR7D2, RP11-334E6.2, RP11-353H3.1, ZNF215, CTC-281F24.3, SLITRK2, PLSCR2, FBXW12, AC073065.3, RP11-694O4.1, RP11-267J23.1, CRX, PDE11A, RPL7AP64, NUGGC, AC156455.2, TUBB7P, RIC3, HAP1, MEMO1, KB-1980E6.2, PAQR7, ZNF90, CEACAM22P,
ZNF843, FAM221A, ZNF66, TTC39C, H1-8, SUZ12P1, ADGRD2, OOEP, ZNF347, RPL12P38, TVP23B, CNTLN, KCNJ3, C1orf167, FOXP1, CABP4, ATP1A4, TMEM266, ZNF793, CACNA1A, GRAMD4P3, CTC-543D15.1, RP11-354K4.1, TUBB8P7, EOMES,
YWHAQP5, AL353898.1, RP5-994D16.11, UBXN2A, CATSPERG, NLRP8, RP11-586D19.1, CFAP92, HAS2, EEF1A1P10, PTGES3L, AP006285.1, AP006285.2, RP11-473P24.2, GPALPP1, SYT14, RRN3P3, TMC7, MAST4, TMEM116, AC016712.1, WIPF3, CYP20A1, COA8, ZNF101,
PDE6A, TUBBP5, EYS, C1orf56, SLITRK4, ZNF382, GDF9, THAP5, IZUMO2, ZNF891, RAB12, MTATP6P2, DMC1, ZNF850, TTC39B, SCN11A, PPARA, NLRP9, OSBPL6, RHBG, NLRP4, CHST6, CYP26A1, ST8SIA1, FADS3
